# roof plate formation

Organism: Mus musculus
Source: Gene Ontology annotations
Aspect: biological process
Evidence codes: IMP mutant phenotype

The formation of a single row of glia at the dorsal midline of the developing neural tube. This region provides inductive signals for the specification of neuronal cell types and of the specification of neural crest cells. The cells comprising the roof plate are the precursors to radial glial cells.

Genes annotated directly (1):
- Gdf7 (growth differentiation factor 7): acts upstream of or within, IMP (results in formation of diencephalon roof plate) PMID:10693795

Identifier: GO:0021509
Parent terms: is a anatomical structure formation involved in morphogenesis; part of neural tube formation
